Gene list: PMC7387553-41467 2020 17477 MOESM8 ESM.xlsx-MR analysis-Exposure NR3C2
Species: Homo sapiens
Database: Enrichr library Rummagene transcription factors
Study: PMC7387553
Set type: gene sets mined from supplementary tables of open-access papers
Resource: https://rummagene.com/

Genes (27):
ACER3, ADAM15, CALHM6, COMMD2, ERI1, ERMP1, FDFT1, FN3KRP, HLA-DQA1, HLA-DQA2, HLA-DRB1, HLA-DRB3, HLA-DRB4, HLA-DRB5, MGST3, MICA, MICB, MIX23, PAQR8, POLR1H, RABEP1, RMI2, SERPINB6, SLC22A5, THBS1,
TSPAN32, TSPO
